Organism: Aspergillus nidulans FGSC A4
Source: Gene Ontology annotations
Aspect: molecular function
Evidence codes: IBA biological aspect of ancestor; IEA electronic annotation

Genes annotated directly (2):
- pps1: enables, IBA; IEA
- dspC: enables, IBA; IEA

Genes annotated directly: enables, IEA (4):
dspD ptpA ptpB yphA

GO term: protein tyrosine/serine/threonine phosphatase activity
Catalysis of the reactions: protein serine + H2O = protein serine + phosphate; protein threonine phosphate + H2O = protein threonine + phosphate; and protein tyrosine phosphate + H2O = protein tyrosine + phosphate.
Identifier: GO:0008138
Parent terms: is a phosphoprotein phosphatase activity
Child terms with annotated genes: MAP kinase tyrosine/serine/threonine phosphatase activity (1)
